Gene list: Alopecia
Species: Homo sapiens
Database: Harmonizome dataset HuGE Navigator Gene-Phenotype Associations
Description: A hypotrichosis that is characterized by a loss of hair from the head or body. (Human Disease Ontology, DOID_987)
Set type: phenotype
Association: gene-phenotype associations by automated GWAS curation
Measurement: genetic association by text-mining

Genes (31):
- ABCB1 (ATP binding cassette subfamily B member 1)
- AGA (aspartylglucosaminidase)
- AR (androgen receptor)
- BTNL2 (butyrophilin like 2)
- CACNB4 (calcium voltage-gated channel auxiliary subunit beta 4)
- CYP19A1 (cytochrome P450 family 19 subfamily A member 1)
- CYP3A4 (cytochrome P450 family 3 subfamily A member 4)
- CYP3A43 (cytochrome P450 family 3 subfamily A member 43)
- CYP3A5 (cytochrome P450 family 3 subfamily A member 5)
- EDA2R (ectodysplasin A2 receptor)
- ERCC1 (ERCC excision repair 1, endonuclease non-catalytic subunit)
- ERCC2 (ERCC excision repair 2, TFIIH core complex helicase subunit)
- ESR1 (estrogen receptor 1)
- ESR2 (estrogen receptor 2)
- GSTM1 (glutathione S-transferase mu 1)
- GSTP1 (glutathione S-transferase pi 1)
- GSTT1 (glutathione S-transferase theta 1)
- HDAC9 (histone deacetylase 9)
- HLA-DQA1 (major histocompatibility complex, class II, DQ alpha 1)
- HLA-DQB1 (major histocompatibility complex, class II, DQ beta 1)
- HLA-DRB1 (major histocompatibility complex, class II, DR beta 1)
- HLA-DRB5 (major histocompatibility complex, class II, DR beta 5)
- HR (HR lysine demethylase and nuclear receptor corepressor)
- LINC01432 (long independently transcribed non-coding RNA 1432)
- PGR (progesterone receptor)
- PMS2 (PMS1 homolog 2, mismatch repair system component)
- SRD5A1 (steroid 5 alpha-reductase 1)
- SRD5A2 (steroid 5 alpha-reductase 2)
- TLR1 (toll like receptor 1)
- TPMT (thiopurine S-methyltransferase)
- WNT10A (Wnt family member 10A)
